response to ethanol
Caenorhabditis elegans, Gene Ontology annotations

Any process that results in a change in state or activity of a cell or an organism (in terms of movement, secretion, enzyme production, gene expression, etc.) as a result of an ethanol stimulus.

Identifier: GO:0045471
Parent terms: is a response to alcohol
Child terms with annotated genes: behavioral response to ethanol (3)
Aspect: biological process
Evidence codes: IEA electronic annotation; IEP expression pattern; IGI genetic interaction; IMP mutant phenotype

Genes annotated directly (4):
- jmjc-1 (Bifunctional lysine-specific demethylase and histidyl-hydroxylase NO66): involved in, IMP PMID:20057358; IEA
- crt-1 (Calreticulin): involved in, IEP PMID:11553721
- unc-79 (Uncoordinated protein 79): involved in, IMP PMID:21945072
- odr-8 (Ufm1-specific protease): involved in, IGI with npr-1 PMID:9590179

Further genes annotated to more specific terms (3):
npr-1, seb-3, slo-1
